Organism: Drosophila melanogaster
Source: Gene Ontology annotations
Aspect: biological process
Evidence codes: IEA electronic annotation; IMP mutant phenotype

Genes annotated directly (1):
- tin (tinman): involved in, IMP PMID:16987868; IEA

Further genes annotated to more specific terms (3):
- LanB1 (LanB1)
- sd (scalloped)
- Col4a1 (Collagen type IV alpha 1)

GO term: cardiac muscle cell differentiation
The process in which a cardiac muscle precursor cell acquires specialized features of a cardiac muscle cell. Cardiac muscle cells are striated muscle cells that are responsible for heart contraction.
Identifier: GO:0055007
Synonyms: cardiomyocyte differentiation
Parent terms: is a cardiocyte differentiation; is a striated muscle cell differentiation; part of cardiac muscle tissue development
Child terms with annotated genes: cardiac muscle cell development (3)
